# Lissencephaly gene (LIS1) in neuronal migration and development

Organism: Homo sapiens
Source: Harmonizome dataset PID Pathways
Set type: pathway
Association: protein-pathway associations from curated pathways
Measurement: association by literature curation

Genes (28):
RHOA, CDC42, RELN, PPP2R5D, PAFAH1B3, IQGAP1, DYNC1H1, LRPAP1, PAFAH1B2, CDK5, YWHAE, PLA2G7, CDK5R1, KATNA1, NUDC, DAB1, CSNK2A1, PAFAH1B1, CLIP1, VLDLR, ABL1, DYNLT1, LRP8, NDEL1, DCX,
CDK5R2, RAC1, MAP1B

Link: http://public.ndexbio.org/#/network/41fc83ec-6194-11e5-8ac5-06603eb7f303
